Disease: brain small vessel disease 6 with leukoencephalopathy
Species: Rattus norvegicus
Database: Rat Genome Database disease ontology annotations
Description: A brain small vessel disease characterized by central nervous system manifestations, including migraine, stroke, transient movement disorders, gait disturbance, and progressive cognitive decline that has material basis in heterozygous mutation in the CTSA gene on chromosome 20q13.
Identifier: DOID:0061236
Synonyms: brain small vessel disease 6; BSVD6; CARASAL
Parent terms: is a autosomal dominant disease; is a brain small vessel disease
Evidence codes: ISO sequence orthology

Genes annotated directly (1):
- Ctsa (cathepsin A): ISO from OMIM; ISO from ClinVar PMID:25741868
